Organism: Homo sapiens
Source: Enrichr library Rummagene signatures
Set type: gene sets mined from supplementary tables of open-access papers
Resource: https://rummagene.com/

Labelled down (30):
AGAP1, ANXA8, ANXA8L1, BCAN, CDIN1, CMIP, DOCK7, ERC1, EXT1, FAM25A, FAM25C, FAM25G, GCC2, GPRIN2, HEBP1, JDP2, KHDC1, KHDC1L, LIMS1, LMCD1, NFIA, NR1I2, NR3C1, NR4A1, SLC16A1,
SPATA17, SYT15, SYT15B, TYROBP, UBXN7

Set: PMC4099127-pone.0101707.s004.xlsx-common Down lncRNA-Unnamed 24
Study: PMC4099127
